Organism: Homo sapiens
Source: Enrichr library Rare Diseases GeneRIF Gene Lists
Set type: genes associated with a disease
Resource: https://www.ncbi.nlm.nih.gov/gene/about-generif

Genes (18):
ARPC2, TLR4, IL32, LCN2, IL10, ARF6, MIR155, TLR2, TNF, IL17A, NOD1, HSP90B1, VCL, HSPA4, IDO1, HAVCR1, CCL2, PTGS2

Gene list: Typhus
